Organism: Homo sapiens
Source: Harmonizome dataset HMDB Metabolites of Enzymes
Set type: metabolite
Association: protein-metabolite associations by manual literature curation
Measurement: association by literature curation

Genes (34):
LPL P4HB LIPF SLC27A1 MOGAT2 MOGAT3 PNLIP MTTP CES1 APOB PLB1 CPT1B MGLL APOA4 PNPLA3 CEL PNLIPRP1 PNPLA4 LIPA DGAT1 PNLIPRP2 APOE LIPC MOGAT1 CPT1A
CETP CPT2 APOA1 DGAT2 LIPG APOC3 LIPE APOA5 CD36

Gene set: TG(24:1(15Z)/20:3(5Z,8Z,11Z)/22:6(4Z,7Z,10Z,13Z,16Z,19Z))
Link: http://www.hmdb.ca/metabolites/HMDB52123
